Gene list: GOMF_TOXIN_TRANSMEMBRANE_TRANSPORTER_ACTIVITY
Species: Homo sapiens
Database: MSigDB 2026.2.Hs, GO molecular function
Description: toxin transmembrane transporter activity
Exact source: GO:0019534

Members (6):
ABCC2, ABCG1, LRP6, SLC17A3, SLC22A2, SLC7A8
